# developmental and epileptic encephalopathy 63

Organism: Xenopus laevis
Source: Alliance of Genome Resources disease annotations
Evidence codes: IEA electronic annotation

A developmental and epileptic encephalopathy characterized by onset in the first months to years of life of refractory infantile spasms and myoclonic seizures and evere to profound developmental delay that has material basis in homozygous or compound heterozygous mutation in the CPLX1 gene on chromosome 4p16.

Associated genes (2):
- cplx1.S (complexin 1 S homeolog): implicated via orthology, IEA based on CPLX1 (Hsa)
- cplx1.L (complexin 1 L homeolog): implicated via orthology, IEA based on CPLX1 (Hsa)

Identifier: DOID:0080426
Synonyms: CPLX1-RELATED CONDITION; DEE63; early infantile epileptic encephalopathy 63; EIEE63
Parent terms: is a early infantile epileptic encephalopathy; is a autosomal recessive disease; is a developmental and epileptic encephalopathy
